# Endothelial cells (aorta)

Organism: Homo sapiens
Source: PanglaoDB
Organ: Vasculature
Germ layer: Mesoderm

Canonical markers (2):
EHD3 BMX

Other markers (87):
- FAS (Fas cell surface death receptor)
- PKN3 (protein kinase N3)
- GXYLT2 (glucoside xylosyltransferase 2)
- CLEC1A (C-type lectin domain family 1 member A)
- WBP1L (WW domain binding protein 1 like)
- PDIA5 (protein disulfide isomerase family A member 5)
- DENND5B (DENN domain containing 5B)
- ITGBL1 (integrin subunit beta like 1)
- THBD (thrombomodulin)
- KLK8 (kallikrein related peptidase 8)
- PI16 (peptidase inhibitor 16)
- LOX (lysyl oxidase)
- NKX2-3 (NK2 homeobox 3)
- ITGA5 (integrin subunit alpha 5)
- ACE (angiotensin I converting enzyme)
- FGD5 (FYVE, RhoGEF and PH domain containing 5)
- MALL (mal, T cell differentiation protein like)
- HYAL2 (hyaluronidase 2)
- MICAL2 (microtubule associated monooxygenase, calponin and LIM domain containing 2)
- LMCD1 (LIM and cysteine rich domains 1)
- TMTC1 (transmembrane O-mannosyltransferase targeting cadherins 1)
- COL4A4 (collagen type IV alpha 4 chain)
- ATP2A3 (ATPase sarcoplasmic/endoplasmic reticulum Ca2+ transporting 3)
- PCOLCE2 (procollagen C-endopeptidase enhancer 2)
- EPHX2 (epoxide hydrolase 2)
- FKBP7 (FKBP prolyl isomerase 7)
- PTPRJ (protein tyrosine phosphatase receptor type J)
- FZD4 (frizzled class receptor 4)
- KLK10 (kallikrein related peptidase 10)
- NR1D1 (nuclear receptor subfamily 1 group D member 1)
- CYP1B1 (cytochrome P450 family 1 subfamily B member 1)
- HFE (homeostatic iron regulator)
- COL4A3 (collagen type IV alpha 3 chain)
- PROCR (protein C receptor)
- CHST12 (carbohydrate sulfotransferase 12)
- PDE3A (phosphodiesterase 3A)
- HEY2 (hes related family bHLH transcription factor with YRPW motif 2)
- SOD3 (superoxide dismutase 3)
- TRIM47 (tripartite motif containing 47)
- BACE2 (beta-secretase 2)
- ACKR3 (atypical chemokine receptor 3)
- DHH (desert hedgehog signaling molecule)
- NTN1 (netrin 1)
- CYTL1 (cytokine like 1)
- PTGIS (prostaglandin I2 synthase)
- MARVELD1 (MARVEL domain containing 1)
- TAMALIN (trafficking regulator and scaffold protein tamalin)
- EMILIN1 (elastin microfibril interfacer 1)
- SULF1 (sulfatase 1)
- STXBP6 (syntaxin binding protein 6)
- FOXC2 (forkhead box C2)
- BMP4 (bone morphogenetic protein 4)
- NPR1 (natriuretic peptide receptor 1)
- SULT1A1 (sulfotransferase family 1A member 1)
- CRACR2B (calcium release activated channel regulator 2B)
- STAB1 (stabilin 1)
- KAZALD1 (Kazal type serine peptidase inhibitor domain 1)
- CALCRL (calcitonin receptor like receptor)
- TNS2 (tensin 2)
- CPQ (carboxypeptidase Q)
- SYNPO (synaptopodin)
- SMOC1 (SPARC related modular calcium binding 1)
- ADH7 (alcohol dehydrogenase 7 (class IV), mu or sigma polypeptide)
- LAMB2 (laminin subunit beta 2)
- ATL2 (atlastin GTPase 2)
- ITGA9 (integrin subunit alpha 9)
- SHE (Src homology 2 domain containing E)
- NOS3 (nitric oxide synthase 3)
- GJA5 (gap junction protein alpha 5)
- TMEM184B (transmembrane protein 184B)
- EFNB2 (ephrin B2)
- GIMAP4 (GTPase, IMAP family member 4)
- APH1B (aph-1B gamma-secretase subunit)
- GASK1B (golgi associated kinase 1B)
- SOX18 (SRY-box transcription factor 18)
- PER3 (period circadian regulator 3)
- ENPP4 (ectonucleotide pyrophosphatase/phosphodiesterase 4)
- TMTC2 (transmembrane O-mannosyltransferase targeting cadherins 2)
- ITGB4 (integrin subunit beta 4)
- ARHGEF15 (Rho guanine nucleotide exchange factor 15)
- P3H3 (prolyl 3-hydroxylase 3)
- AMIGO2 (adhesion molecule with Ig like domain 2)
- BMP6 (bone morphogenetic protein 6)
- SMAD6 (SMAD family member 6)
- ARL4D (ARF like GTPase 4D)
- NXN (nucleoredoxin)
- CMKLR1 (chemerin chemokine-like receptor 1)
